hemopoietic stem cell (HSC), bonemarrow pelvis
Homo sapiens, Human Reference Atlas ASCT+B tables

Located in: Bone marrow
Organ: bonemarrow pelvis

Gene markers (8):
AVP PROM1 CD34 NPR3 CRHBP MLLT3 HLF BEX1

Protein markers (11):
- CD14-
- CD16-
- CD19-
- CD2-
- CD3-
- CD34+
- CD38-
- CD45RA-
- CD56-
- CD90+
- GYPA (glycophorin A (MNS blood group))
